Organism: Homo sapiens
Source: ChEA3 tissue library, ovary
Content: genes co-expressed with the factor in samples of this tissue

Co-expressed genes (300):
SNAPC1, BUB1B, PGBD1, NETO2, CDC27, NAE1, FEZ2, MELK, SH3GL3, NCAPG, TTK, CBX1, ZFP69, BAG2, E2F7, YARS2, SHCBP1, NAP1L1, CCNA2, FBXO5, TCP1, CTC-455F18.3, PSMA1, KPNB1, ERCC6L,
ARHGAP11A, RACGAP1, KIF18A, KIF2C, C9orf40, CCDC28A-AS1, CAP2, RP11-564D11.3, CCT2, DLC1, CCNB1, ABCE1, CFL2, SLC6A15, TMED6, PSMC3IP, WDR76, KNSTRN, PSMD1, CDCA2, CDC6, PDSS1, ANLN, DCUN1D5, LTV1,
UTP18, SPANXC, RBL1, KIF4A, RP4-800M22.1, SKA3, AGPS, POLR3G, DNM1L, PTPN11, XRCC4, POLE2, NDC80, NUSAP1, NUF2, ZNF222, CKAP5, SETD9, CNRIP1, TPX2, DEPDC1, PCNPP3, NMT1, CIT, PKIA,
HNRNPDL, BMAL2, CCT8, EXOSC9, SAE1, SLC35G1, GPR176, EME1, SMG8, DLGAP5, CORO1C, NUP37, SPAG5, SYNCRIP, TCF24, TARS1, METTL4, TLCD4-RWDD3, B4GALT6, TSR1, SRSF1, DDX1, NRDC, RAN, SLC25A3,
HJURP, PRIM1, HSPD1, UTP20, MSN, IGKV1OR-2, DENR, RP11-408P14.1, ULK4P3, MFF, MRPS27, EXOSC3, CEP78, ANKRD40, MCM10, PDE1C, CEP55, ESD, KPNA2, WDHD1, CENPN, GGH, TTC4, CCNH, ASF1A,
RRAS2, CSTF3, ULK4P1, ZNF804A, CENPH, TOP2A, RPF2, SMARCD1, RUMY3, SPDL1, CCDC43, PRPS1, NUP54, PPP2CA, HMMR, SMURF2, PPP1CC, AL022067.1, TIGD2, PRDM4, RPAP3, ASPM, KIF23, TAF5, SLBP,
ORC3, KIF11, DHFR, RP11-686D22.3, NPM1, PRR11, USP10, SPANXB1, CCDC112, NUDT21, SLC7A11, PRC1, AURKA, MTRF1L, RUMY2, EIF2S2, DDIAS, SSRP1, PLCB4, HNRNPD, MOCS2, SAAL1, MYBL1, IL1RAPL1, SACS,
BUB3, GJC1, RUMY4, NEMP1, ECI2, BLMH, FAR1, AXL, HPF1, FGF2, FAR2, MAPKAP1, BUB1, CDC25A, CDC20, EEF1A1, METAP2, MND1, ZNF602P, COPS3, AP3S1, NT5E, NIFK, CDV3, ADAMTS6,
NUP93, SKA2, RNFT1, DUSP12, CDC25C, HMGB2, CSE1L, PSMB7, CDCA7, ZNF367, RP11-215A19.2, RUSC2, YES1, MSANTD3, CDC7, SNRNP48, KIF14, C5orf34, TEX56P, DTL, KNL1, ELOVL2, SERBP1, MCIDAS, ADRB2,
SUPT16H, TUBA1C, TRHDE, XRCC6, PBK, LMNB2, LRRC59, LUZP1, IPO7, FABP5P7, FOXL1, MAP7D3, LSM12P1, C18orf54, GNG12, TMEM237, NAA35, HSPA8, STIL, CTD-2561J22.3, MTERF3, TXNRD1, SLC20A1, SMC3, OIP5,
CLMP, NR2C1, EXO1, TAF9, CAPRIN2, HSF2, CLSPN, OBI1, ANXA2, SRPK1, CCNE2, B3GLCT, FRMD6, CDK1, ZNF300, BORA, ZWILCH, SRSF2, IPO5, MIS12, HMGN1P18, CCDC138, DEPDC7, PARP2, MRPL37,
YBX1, DIAPH3, UTP15, NPIPA2, PRDX1, ZWINT, TIPIN, COPB1, CRY1, LYARP1, PRIM2, CDCA8, NTNG1, SLC35G2, SLC25A36P1, CCDC59, FDX1P1, SMURF2P1, NUP107, TRIM39, ZW10, UAP1, EIF3J, BLM, ANXA5

Transcription factor: ALX1 (ALX homeobox 1)
